Organism: Homo sapiens
Source: miEAA, miRTarBase mature

microRNAs (32):
hsa-miR-5010-5p, hsa-miR-331-3p, hsa-miR-5187-5p, hsa-miR-1272, hsa-miR-6130, hsa-miR-744-5p, hsa-miR-6750-5p, hsa-miR-6129, hsa-miR-615-3p, hsa-miR-6794-5p, hsa-miR-6822-5p, hsa-miR-210-3p, hsa-let-7b-5p, hsa-miR-6127, hsa-miR-182-5p, hsa-miR-122b-3p, hsa-miR-6133, hsa-miR-324-5p, hsa-miR-1301-3p, hsa-miR-6805-5p, hsa-miR-17-3p, hsa-miR-6834-5p, hsa-miR-4278, hsa-miR-222-3p, hsa-miR-21-3p,
hsa-miR-6732-5p, hsa-miR-27b-3p, hsa-miR-6875-5p, hsa-miR-4716-3p, hsa-miR-4510, hsa-miR-3126-5p, hsa-miR-4525

microRNA set: UBA1
